# voltage-gated potassium channel activity involved in ventricular cardiac muscle cell action potential repolarization (GO:1902282)

Organism: Homo sapiens
Source: miEAA, GO Annotations indirect mature

microRNAs (186):
hsa-miR-1-3p hsa-miR-106a-5p hsa-miR-106b-5p hsa-miR-1205 hsa-miR-1247-3p hsa-miR-1253 hsa-miR-1275 hsa-miR-1277-5p hsa-miR-1285-3p hsa-miR-1286 hsa-miR-1288-3p hsa-miR-129-5p hsa-miR-1304-5p hsa-miR-1306-5p hsa-miR-133a-3p hsa-miR-133b hsa-miR-139-5p hsa-miR-142-3p hsa-miR-143-3p hsa-miR-143-5p hsa-miR-16-5p hsa-miR-17-5p hsa-miR-186-3p hsa-miR-190a-3p hsa-miR-196a-3p
hsa-miR-200c-5p hsa-miR-20a-5p hsa-miR-20b-5p hsa-miR-2115-3p hsa-miR-214-5p hsa-miR-223-5p hsa-miR-2392 hsa-miR-24-3p hsa-miR-26b-3p hsa-miR-28-5p hsa-miR-297 hsa-miR-302a-3p hsa-miR-302a-5p hsa-miR-302b-3p hsa-miR-302c-3p hsa-miR-302d-3p hsa-miR-302e hsa-miR-3120-5p hsa-miR-3139 hsa-miR-3187-5p hsa-miR-328-3p hsa-miR-329-3p hsa-miR-335-3p hsa-miR-335-5p hsa-miR-34a-5p
hsa-miR-3605-5p hsa-miR-361-3p hsa-miR-361-5p hsa-miR-362-3p hsa-miR-3664-3p hsa-miR-3677-5p hsa-miR-3689d hsa-miR-372-3p hsa-miR-373-3p hsa-miR-374a-3p hsa-miR-376a-3p hsa-miR-376b-3p hsa-miR-377-5p hsa-miR-3924 hsa-miR-3941 hsa-miR-4281 hsa-miR-4284 hsa-miR-4418 hsa-miR-4426 hsa-miR-4433a-3p hsa-miR-4434 hsa-miR-4446-3p hsa-miR-4447 hsa-miR-4472 hsa-miR-4492
hsa-miR-4498 hsa-miR-449c-5p hsa-miR-4505 hsa-miR-4516 hsa-miR-4525 hsa-miR-4534 hsa-miR-455-3p hsa-miR-4638-5p hsa-miR-4647 hsa-miR-4662b hsa-miR-4665-5p hsa-miR-4668-5p hsa-miR-4708-5p hsa-miR-4722-5p hsa-miR-4723-5p hsa-miR-4731-5p hsa-miR-4743-3p hsa-miR-4743-5p hsa-miR-4768-3p hsa-miR-4770 hsa-miR-4778-5p hsa-miR-4796-3p hsa-miR-4802-5p hsa-miR-5001-5p hsa-miR-5003-3p
hsa-miR-5010-5p hsa-miR-5011-5p hsa-miR-5089-5p hsa-miR-509-3-5p hsa-miR-509-5p hsa-miR-510-5p hsa-miR-511-3p hsa-miR-512-3p hsa-miR-512-5p hsa-miR-5189-5p hsa-miR-519d-3p hsa-miR-520a-3p hsa-miR-520b-3p hsa-miR-520c-3p hsa-miR-520d-3p hsa-miR-520e-3p hsa-miR-520g-3p hsa-miR-520h hsa-miR-526b-3p hsa-miR-548az-5p hsa-miR-548c-3p hsa-miR-548t-5p hsa-miR-548v hsa-miR-550a-3p hsa-miR-556-3p
hsa-miR-5589-5p hsa-miR-567 hsa-miR-5690 hsa-miR-5693 hsa-miR-5698 hsa-miR-5703 hsa-miR-5787 hsa-miR-603 hsa-miR-6085 hsa-miR-6086 hsa-miR-6088 hsa-miR-609 hsa-miR-612 hsa-miR-6124 hsa-miR-6134 hsa-miR-619-5p hsa-miR-625-5p hsa-miR-637 hsa-miR-6499-3p hsa-miR-6504-3p hsa-miR-6506-5p hsa-miR-6514-3p hsa-miR-6516-5p hsa-miR-661 hsa-miR-665
hsa-miR-6751-5p hsa-miR-6752-5p hsa-miR-6776-5p hsa-miR-6799-5p hsa-miR-6803-5p hsa-miR-6807-5p hsa-miR-6811-3p hsa-miR-6814-5p hsa-miR-6821-5p hsa-miR-6825-3p hsa-miR-6825-5p hsa-miR-6835-5p hsa-miR-6840-3p hsa-miR-6842-5p hsa-miR-6847-3p hsa-miR-6851-5p hsa-miR-6860 hsa-miR-6867-5p hsa-miR-6870-5p hsa-miR-6880-5p hsa-miR-6888-3p hsa-miR-7-5p hsa-miR-708-5p hsa-miR-7106-5p hsa-miR-7110-5p
hsa-miR-7111-5p hsa-miR-762 hsa-miR-765 hsa-miR-7847-3p hsa-miR-7977 hsa-miR-8082 hsa-miR-8485 hsa-miR-873-5p hsa-miR-92a-2-5p hsa-miR-93-5p hsa-miR-939-3p
